# diphthamide deficiency syndrome 1

Organism: Homo sapiens
Source: Alliance of Genome Resources disease annotations
Evidence codes: IAGP association of genotype and phenotype; IEA electronic annotation

A diphthamide deficiency syndrome that has material basis in homozygous or compound heterozygous mutation in the DPH1 gene on chromosome 17p13.3.

Associated genes (1):
- DPH1 (diphthamide biosynthesis 1): implicated via orthology, IEA based on Dph1 (Mmu) | implicated, IAGP

Identifier: DOID:0070477
Synonyms: DEDSSH1; developmental delay with short stature, dysmorphic facial features, and sparse hair 1; developmental delay with short stature, dysmorphic features, and sparse hair; DPH1-RELATED CONDITION; DPH1 syndrome; Loucks-Innes syndrome
Parent terms: is a diphthamide deficiency syndrome; is a syndrome; is a Growth Disorders; is a Psychomotor Disorders; is a Craniofacial Abnormalities
